Organism: Mus musculus
Source: Gene Ontology annotations
Aspect: biological process
Evidence codes: IBA biological aspect of ancestor; IDA direct assay; IEA electronic annotation; ISO sequence orthology; ISS sequence or structural similarity

Genes annotated directly (5):
- Ace (angiotensin I converting enzyme): involved in, IDA PMID:11303049; IEA; ISO
- Cpa4 (carboxypeptidase A4): involved in, ISS; IEA; ISO
- Ece1 (endothelin converting enzyme 1): involved in, IEA; ISO
- Ide (insulin degrading enzyme): involved in, ISS; IBA; ISO
- Mme (membrane metallo endopeptidase): involved in, ISS; IEA; ISO

Further genes annotated to more specific terms (11):
- Sult1e1 (sulfotransferase family 1E, member 1)
- Hsd17b11 (hydroxysteroid (17-beta) dehydrogenase 11)
- Dio1 (deiodinase, iodothyronine, type I)
- Akr1c18 (aldo-keto reductase family 1, member C18)
- Spp1 (secreted phosphoprotein 1)
- Dio3 (deiodinase, iodothyronine type III)
- Srd5a1 (steroid 5 alpha-reductase 1)
- Ugt1a7c (UDP glucuronosyltransferase 1 family, polypeptide A7C)
- Cyp19a1 (cytochrome P450, family 19, subfamily a, polypeptide 1)
- Akr1c14 (aldo-keto reductase family 1, member C14)
- Dio2 (deiodinase, iodothyronine, type II)

GO term: hormone catabolic process
The chemical reactions and pathways resulting in the breakdown of any hormone, naturally occurring substances secreted by specialized cells that affects the metabolism or behavior of other cells possessing functional receptors for the hormone.
Identifier: GO:0042447
Synonyms: hormone breakdown; hormone catabolism; hormone degradation
Parent terms: is a catabolic process; is a hormone metabolic process
Child terms with annotated genes: androgen catabolic process (5); estrogen catabolic process (2); C21-steroid hormone catabolic process (1); calcitonin catabolic process (1); thyroid hormone catabolic process (3)
